HCC827 Nuclear N4 30609389
Homo sapiens, Enrichr library SubCell BarCode

Set type: proteins located in a subcellular compartment
Resource: http://www.subcellbarcode.org/

Genes (981):
ABCF2, ACBD3, ADAP1, AFAP1, AFF1, AFF4, AGAP1, AGAP2, AGGF1, AHNAK2, AK2, AKAP8L, AKIRIN1, ALDH1A2, ALKBH5, AMBRA1, ANGEL2, ANK3, ANKRD11, ANKRD12, ANLN, AOC1, APC, API5, APLF,
ARB2A, ARGLU1, ARID1A, ARID1B, ARID3A, ARID4B, ARK2N, ARL14EP, ARSA, ASB7, ASH2L, ATF1, ATF7IP, ATF7IP2, ATM, ATMIN, ATN1, ATOSB, ATR, ATXN1, ATXN2, B3GLCT, BACC1, BAG4, BCL7B,
BCL9, BCL9L, BICRA, BMAL2, BOD1L1, BRCA1, BRCA2, BRD10, BRD3, BRD4, BRD8, BRDT, BTBD8, BTD, BUB3, C12orf43, C1orf122, C1orf174, C1RL, C6orf132, C9orf40, C9orf85, CA12, CAGE1, CALR,
CALU, CBFA2T2, CBX3, CCAR1, CCAR2, CCDC117, CCDC149, CCDC174, CCDC82, CCER2, CCNE1, CCNE2, CCNH, CCNK, CCNL2, CCNT1, CCNT2, CCSER2, CDC73, CDK11B, CDK12, CDK7, CDK9, CDKN1A, CDKN1C,
CDKN2AIP, CDPF1, CDT1, CEP76, CES2, CGGBP1, CHCHD10, CHCHD2, CHCHD5, CHCHD7, CHD8, CHD9, CHFR, CHID1, CHST7, CHTF18, CHTF8, CIC, CIRSR, CIZ1, CLEC3B, CLN5, CLP1, CLSPN, CMTR1,
CNOT2, CNOT7, CNPY2, CNPY3, CNPY4, COA4, COA5, COA6, COA7, COBL, COL6A1, COP1, CORO1C, COX17, CPOX, CPQ, CPSF6, CPSF7, CREBBP, CRELD2, CRY1, CRYBG1, CSNK2A1, CSNK2A3, CSPP1,
CSTF2, CTBP1, CTBP2, CTBS, CTDP1, CTHRC1, CTNNBL1, CTR9, CTSB, CTSC, CTSH, CTSL, CTSO, CTSZ, CWC15, CWC27, CWF19L2, CXCL5, CXXC1, CYCS, CYP26A1, DAB2, DAPK3, DAZAP1, DBF4,
DBN1, DCAF1, DCAF15, DCAF5, DCAF6, DCLRE1C, DDA1, DDB2, DDX1, DDX42, DDX46, DDX60, DEK, DET1, DHX16, DHX34, DHX35, DHX38, DHX40, DIABLO, DIDO1, DMTF1, DNASE2, DNMT1, DPF1,
DPF2, DPP7, DSCC1, DSN1, DTL, E2F1, E2F3, E2F8, EAPP, EDF1, EHF, EIF3J, EIF4B, EIF4E2, EIF4G2, ELF1, ELF2, ELL, ELL2, ENDOG, ENGASE, ENTR1, EOGT, EP300, EPM2AIP1,
EPSTI1, ERAP1, ERCC2, ERCC3, ERCC4, ERCC5, ERO1A, ERO1B, ERP29, ETAA1, ETV5, ETV6, EVPL, FAM169A, FAM193A, FAM76A, FAM76B, FAN1, FANCF, FAR2, FARSA, FARSB, FBRS, FBXL19, FBXO38,
FEZ1, FIBP, FKBP10, FKBP14, FKBP2, FKBP5, FKBP7, FKBP9, FMC1-LUC7L2, FNBP4, FOXK1, FOXK2, FOXM1, FOXP1, FOXP4, FSTL1, FSTL3, FUBP1, FUCA1, FUCA2, GAA, GABPA, GABPB1, GALNS, GANAB,
GAS2L3, GCC1, GEN1, GFER, GIGYF2, GLA, GMEB1, GMEB2, GNS, GOLGA4, GOPC, GORAB, GPALPP1, GPATCH1, GPATCH8, GPBP1, GPBP1L1, GPKOW, GPRASP3, GPS2, GREB1L, GRHL1, GRHL2, GSE1, GTF2F2,
GTF2H1, GTF2H3, GTF2H4, GTF2H5, H6PD, HABP4, HAT1, HCFC1, HDAC1, HDAC2, HDAC3, HDAC9, HDIP1, HDLBP, HDX, HECA, HELLS, HEXA, HEXB, HEXIM1, HEXIM2, HIF1A, HIRIP3, HIVEP1, HK2,
HMG20B, HMGN5, HMGXB3, HNRNPK, HNRNPLL, HOMEZ, HOXA3, HOXB6, HSF1, HSP90B1, HSPA5, HTATSF1, HTRA2, HYOU1, IER2, IFI30, IFNLR1, IFT20, IGF2, IGFBP2, IGFBP7, IKZF3, INTS3, IPPK, IQCC,
IRF2, IRF2BP1, IRF2BP2, IRF2BPL, IWS1, JCAD, JMJD1C, JMJD6, KAT14, KCTD1, KDM1A, KDM3A, KDM3B, KDM4A, KDM4B, KDM4C, KDM5C, KDM6A, KHDC4, KHDRBS1, KHSRP, KIAA1671, KIAA1958, KIF4A, KIFC1,
KLF16, KLF3, KLF5, KLHL29, KMT2D, KMT2E, KNL1, LARP7, LDB1, LEO1, LGMN, LIG1, LIG3, LIG4, LIMCH1, LIN37, LIN52, LIN54, LIN9, LMO7, LRPAP1, LRR1, LRRC41, LTBP3, LUC7L,
LUC7L3, LUZP1, LY96, LZTS2, MAD1L1, MAD2L1BP, MAML1, MAML2, MAMLD1, MAN2B2, MANBA, MANF, MAP7D3, MASTL, MAX, MAZ, MBD3, MBD5, MBIP, MBNL1, MBNL2, MBTD1, MCM2, MCM3, MCM4,
MCM5, MCM6, MCM7, MCM9, MDM2, MECOM, MED11, MED15, MED18, MED20, MED21, MED22, MED25, MED26, MED6, MED8, MED9, MEF2D, MEPCE, MESD, METTL1, METTL14, METTL3, MGAT5B, MIER1,
MIER2, MIER3, MINPP1, MIS12, MIX23, MLH1, MLH3, MLLT1, MLLT3, MMS22L, MNAT1, MNMIP1, MNT, MORC2, MORC3, MORC4, MORF4L1, MPG, MPLKIP, MRE11, MRGBP, MSANTD4, MSH2, MSH3, MSH6,
MTBP, MTTP, MYBL1, MYBL2, MYDGF, MYLK, MYSM1, NAB1, NAB2, NABP2, NACC1, NACC2, NAGA, NASP, NBN, NCAPD3, NCAPG2, NCAPH2, NCOA1, NCOA2, NCOA3, NCOA6, NCOR1, NCOR2, NELFA,
NELFB, NELFCD, NELFE, NENF, NEXN, NFIA, NFKBIZ, NFYA, NFYB, NFYC, NKAPL, NMT1, NOL4L, NONO, NOVA1, NPC2, NPTX1, NR1D2, NR4A3, NRDE2, NRF1, NSL1, NSMCE1, NSMCE2, NSRP1,
NUDT21, NYNRIN, OBI1, OTUD5, P4HB, PABPN1, PAF1, PAPOLG, PARP1, PAXIP1, PBX1, PBX2, PBX3, PCF11, PCGF3, PCGF5, PCK1, PCLAF, PCNA, PDCD4, PDIA3, PDIA4, PDIA5, PDIA6, PDLIM7,
PDS5A, PER2, PHF21A, PHF23, PHLDA3, PI3, PIAS2, PIAS3, PIWIL3, PKNOX1, PLA2G15, PLD3, PLEKHA3, PLEKHG3, PMS1, PMS2, PNISR, PNKP, POFUT1, POFUT2, POFUT4, POGK, POGLUT1, POGLUT2, POGLUT3,
POLA1, POLA2, POLB, POLD1, POLD2, POLD3, POLD4, POLE, POLE2, POLK, POLR3F, POT1, POU2F1, PPIC, PPIL4, PPL, PPP1R10, PPP1R8, PPP1R9B, PPP4C, PPP4R2, PPP4R3A, PPP4R3B, PPRC1, PPT1,
PPWD1, PQBP1, PRC1, PRCC, PRCP, PRDM4, PRELID1, PRELID3B, PRIM1, PRIM2, PRKCSH, PRKRIP1, PRMT1, PRMT2IP, PRMT6, PROSER1, PRPF18, PRPF38B, PRPF39, PRPF40A, PRPF40B, PRR12, PRR14L, PRSS22, PRUNE2,
PSME3, PSPC1, PTBP2, PTPRD, PUF60, PUS10, PUS3, PWWP2B, PYGO1, PYGO2, QKI, QRICH1, QSER1, RAB11FIP3, RAB11FIP4, RAB6C, RACK1, RAD17, RAD18, RAD50, RAD54L2, RAD9A, RAMAC, RANBP3, RARA,
RARG, RAVER1, RAVER2, RBBP4, RBBP5, RBBP6, RBBP7, RBBP8, RBBP8NL, RBL1, RBL2, RBM12, RBM23, RBM25, RBM26, RBM27, RBM33, RBM41, RBM48, RBPJ, RBSN, RCN1, RCN3, RCOR1, RCOR3,
RERE, REXO1, RFX1, RFX7, RFXAP, RMDN1, RMI1, RNF111, RNF138, RNF20, RNF213, RNF220, RNF40, RNMT, RP9, RPA1, RPA3, RPRD1A, RPRD1B, RPRD2, RPS21, RPUSD2, RSRC1, RSRC2, RTCB,
RTF1, RTRAF, RXRA, RXRB, RYBP, S100PBP, SAMD9L, SAP30BP, SBF1, SBNO1, SBNO2, SCAF4, SCAF8, SCML2, SCPEP1, SCYL3, SELENOH, SENP6, SERBP1, SERPINB7, SERPINH1, SERPINI1, SET, SETD1A, SETD1B,
SETDB1, SETDB2, SF1, SF3B3, SF3B5, SFMBT1, SFPQ, SFSWAP, SGF29, SIL1, SIPA1L3, SIRT1, SIX4, SIX5, SKIL, SKP2, SLAIN1, SLC16A10, SLC4A1AP, SLX9, SMARCAD1, SMARCC1, SMARCE1, SMCHD1, SMPDL3A,
SNAPC2, SNAPC3, SNAPC4, SNCA, SND1, SNRPC, SOCS5, SOX13, SP1, SP3, SP4, SPAG8, SPDL1, SPECC1L, SPIN1, SPIN3, SPINDOC, SPMIP7, SPTA1, SPTAN1, SPTBN1, SPTBN2, SREK1, SRRM1, SRRM2,
SRRT, SRSF11, SRSF2, SS18, SSBP3, SSBP4, STARD7, STK35, STN1, SUGP1, SUMF2, SUMO1, SUMO3, SUOX, SUPT4H1, SUPT5H, SYNGR3, TACC1, TADA2A, TAF1, TAF10, TAF11, TAF12, TAF13, TAF2,
TAF3, TAF4, TAF4B, TAF5, TAF6, TAF8, TBC1D12, TBL1X, TBL1XR1, TBX3, TCEA2, TCEA3, TCERG1, TCOF1, TDRD6, TERF2IP, TET2, TET3, TFDP2, TGIF1, TGIF2, THAP1, TIAL1, TIMCC, TIMELESS,
TIMM13, TIMM8A, TIMM8B, TIPIN, TLE1, TLE2, TLE3, TLK1, TLK2, TMA16, TOPBP1, TOX4, TP53, TP53BP1, TP63, TPR, TPRN, TRIAP1, TRIM11, TRIM22, TRIM24, TRIM28, TRIM33, TRIM38, TRIM41,
TRIM8, TRMT1, TRMT10A, TRNAU1AP, TRPS1, TSEN2, TSEN34, TSEN54, TSHZ1, TSLIG2, TSLIG3B, TSNARE1, TTC19, TTC33, TUSC1, TUT1, TWSG1, TXNDC12, TXNDC5, U2AF1, U2AF1L4, U2AF2, UACA, UBAP2L, UBXN7,
UGGT1, UHRF2, UNK, USP1, USP10, USP11, USP28, USP3, USP34, USP48, USP7, UTP25, UTS2, UVSSA, VCF1, VPS41, VRK1, VSTM2L, WAC, WAPL, WASH4P, WASHC2A, WASHC2C, WASHC4, WASHC5,
WBP11, WBP4, WDHD1, WDR55, WDR82, WDR83, WDR87, WRNIP1, XRCC1, XRCC4, XRN1, XTBD1, YAF2, YEATS2, YY1, YY2, ZBTB14, ZBTB35, ZBTB43, ZBTB5, ZC3H15, ZC3H7A, ZC3HC1, ZFP1, ZFP30,
ZFPM1, ZFTRAF1, ZFYVE16, ZFYVE9, ZHX1, ZHX2, ZHX3, ZMYM1, ZMYM2, ZMYM3, ZMYM4, ZNF143, ZNF207, ZNF217, ZNF229, ZNF232, ZNF234, ZNF239, ZNF248, ZNF3, ZNF318, ZNF383, ZNF391, ZNF410, ZNF414,
ZNF426, ZNF436, ZNF451, ZNF507, ZNF516, ZNF566, ZNF570, ZNF573, ZNF579, ZNF589, ZNF598, ZNF608, ZNF609, ZNF618, ZNF622, ZNF625, ZNF639, ZNF654, ZNF669, ZNF688, ZNF738, ZNF784, ZNF827, ZNF829, ZNF830,
ZNF839, ZNF844, ZSCAN18, ZSCAN20, ZSWIM6, ZZZ3
